iModulon: Uncharacterized-7 iModulon
Species: Staphylococcus aureus USA300
Database: iModulonDB, dataset staph_precise165
Function: Uncharacterized
Category: uncharacterized
Method: independent component analysis of an RNA expression compendium
Expression variance explained: 0.26%

Member genes:
- USA300HOU_RS15675
- cadA (USA300HOU_RS14940): hypothetical protein [Inorganic ion transport and metabolism]
- USA300HOU_RS05375: hypothetical protein
- USA300HOU_RS07670: hypothetical protein
- USA300HOU_RS07915: hypothetical protein
- rpsU (USA300HOU_RS08400): 30S ribosomal protein S21 [Translation, ribosomal structure and biogenesis]
- USA300HOU_RS08920: hypothetical protein
- USA300HOU_RS15780
- USA300HOU_RS10580: hypothetical protein
- USA300HOU_RS15450: membrane protein
- USA300HOU_RS11280: hypothetical protein
- USA300HOU_RS11595: hypothetical protein
- USA300HOU_RS12445: hypothetical protein
- USA300HOU_RS13165: hypothetical protein
- USA300HOU_RS15870
